Chordin family (CHRD)
Homo sapiens, HGNC gene groups

References: PMID:25962004.

Identifier: HGNC group 1661

Members (5):
CHRD, CHRDL1, CHRDL2, VWC2, VWC2L
